Organism: Candida albicans SC5314
Source: Candida Genome Database phenotype annotations

Genes whose perturbation gives this phenotype (10):
- FAB1 (1-phosphatidylinositol-3-phosphate 5-kinase): null, homozygous diploid, classical genetics PMID:12117957
- HOG1 (mitogen-activated protein kinase): null, homozygous diploid, classical genetics PMID:16151209
- BUD2 (Bud2p): null, heterozygous diploid, classical genetics, reintegrant PMID:16002653
- RAS1 (Ras family GTPase): dominant negative, heterozygous diploid, classical genetics PMID:10515923
- SAK1: null, homozygous diploid, classical genetics PMID:38949302
- NOT5 (CCR4-NOT core subunit): null, homozygous diploid, classical genetics, reintegrant PMID:12787355
- VPS11 (tethering complex subunit): reduction of function, heterozygous diploid, classical genetics PMID:16215175
- RSR1 (Ras family GTPase): null, heterozygous diploid, classical genetics, reintegrant PMID:16002653
- WAL1 (actin-binding protein): null, homozygous diploid, classical genetics PMID:15075276
- SNF1 (AMP-activated serine/threonine-protein kinase catalytic subunit): null, homozygous diploid, classical genetics PMID:38949302

Phenotype: heat sensitivity: normal
Sensitivity to temperatures that are higher than optimal growth temperature.
